Gene list: ZNF57 human tf ARCHS4 coexpression
Species: Homo sapiens
Database: Enrichr library ARCHS4 TFs Coexp
Set type: genes whose expression correlates most with the named gene across public RNA-seq samples
Resource: http://amp.pharm.mssm.edu/archs4

Genes (299):
UBE2Q2P16, AKAIN1, SLC27A6, CUL3, TXNDC12, ELOA2, MSANTD4, MTMR9LP, RP4-635E18.9, CDC42SE2, ILDR1, SUMO2P17, ZNF433, RP11-330C7.3, PPY, GC, NKX2-1, KCNK1, ACOT13, RP11-395M19.1, EXOSC7, WNT3A, TAF13, PRXL2C, FAM76A,
XX-FW81066F1.2, IQCF3, GNRHR, LOXL4, KCNA5, CRYGN, EIF5, RP5-972B16.2, CEP95, NDUFAF1, RAB10, ARL6IP1P2, NUP88, SCGN, RP4-669P10.19, CCNJP2, RP11-475E11.2, ADRB1, AC004076.7, UBA6, THRAP3, CIPC, ZNF680, MAPK1IP1L, RP5-966M1.7,
CHGB, SELENOT, PDS5B, SEC22B, CTC-421K24.1, FAM13B, RP11-5A11.1, RP1-152L7.5, CEP295, PLAGL1, CTD-2015B23.2, NDUFB10P2, AMER3, RP13-228J13.6, GABRB3, TTF1, LINS1, ZNF148, RAD1, TTC8, RP11-490K7.4, SLC25A6P3, EGFEM1P, CPNE8, PA2G4P1,
RFX6, AC006116.27, PUM3, RPL22P19, CH17-39B16.1, RINT1, RP11-793H13.12, PER3, TMEM138, BLZF1, GCG, ARL1, REEP3, UBE4A, ELMO1, PTCHD3P1, MMAA, AZIN1, PTS, SERTAD1, ERCC3, AHI1, FBXO28, TMEM209, SAR1B,
FRMPD4, ERO1B, ARID1B, MAPRE1, LRP11, RPS2P45, DNAJC3, GGTA2P, LMBRD1, GSTA3, RP11-841C19.1, SCG5, CYP4F24P, NRG4, OXSR1, NPIPB9, CTD-2554C21.1, ACAT1, TPD52, PLEKHA1, PEMT, CDRT15P1, C11orf71, OTUD3, IMPA1P1,
OR2B2, RFC1, ZNF621, CRYZL1, LRRTM3, PRKD1, CTC-360J11.4, TBC1D23, DDX21, GRPEL2, RP11-16E23.4, BTBD18, RFTN1P1, STRN3, RP11-1018J11.1, MARVELD2, KRT222, LSM12, RP11-724O16.1, GPR78, C2CD4B, C1QTNF9, RP11-115M14.1, PPY2P, SCG3,
NIF3L1, DNAJA2, PSMA5, GYG1, HSD3BP5, OR52N2, TMEM237, RP11-294O2.1, TSPYL1, CNGA3, NTPCR, CHUK, ZNF101P2, CCDC77, GCH1, DZIP3, AC005752.10, CEP164P1, PABPC1P11, RUFY3, IQCB1, EIF4E1B, THAP5, RP11-278L15.6, FTLP6,
EIF1AD, DTWD1, FGF14, ZMYM6, CTSLP2, RAB33B, PHKB, SRPRB, ANKRD20A19P, MRPL18, CNOT9, RP1-283E3.4, SLC25A15, RAB21, INTS6, PAPOLG, RPL21P43, KLF10, RNF103, ING1, RP11-77K12.7, GCNT4, NSL1, RP11-124L9.6, RP11-73B2.6,
RP11-443F16.1, DIAPH2, RP11-178C3.1, PFKFB2, RP11-141C7.2, ZNF208, FBXO11, KPNA6, SELENOS, POLD3, AMPH, RP3-449O17.1, SEC31A, POLR3E, RAI2, RP11-555K12.1, KCNH6, FNIP1, PPP1R14C, ELP1, RP11-435F13.2, AEBP2, UBE2Q2P6, ZNF662, AC011295.1,
TMEM263, TRAPPC2, XKR3, GXYLT2, GDAP1, AC013268.3, TPTE2P5, ZFP28, RPL23AP18, ANKRD13C, DFFBP1, EEF1AKMT3, VDAC2, SLC7A14, FBXO46, PAX6, ZNF527, U2SURP, PAFAH1B2, RNF128, NFE2L3P1, CDCP1, IAPP, RP1-168P16.3, DDAH1,
TATDN2P2, TOM1L1, GALNTL5, USP51, CYP4V2, NAA15, IMP4, BRWD1, GAN, MKRN5P, SDR42E1, RP11-624D20.1, SSTR1, TMEM236, GDAP2, PPIL4, FDPSP3, RP13-33H18.1, SYNGR4, TENT5A, NECAP1P2, TIAL1, NIPAL1, SNRPEP10, PTEN,
TIMM17A, ZNF676, MT1X, RP11-1415C14.4, MLH1, AL672296.1, FFAR1, CCDC186, TEFM, NME6, RP11-91P24.3, EDN3, B3GALNT1P1, TRA2A, LRRC41, MON2, RP11-144O23.8, ETNK1, TRIM33, CTD-2547E10.6, SLC7A2, TMEM17, HTR1D, DHDDS
